Compound: deslanoside
Species: Homo sapiens
Database: DrugCentral

Targets (8):
- ATP1A1 (ATPase Na+/K+ transporting subunit alpha 1): inhibitor; mechanism of action; transporter
- ATP1A2 (ATPase Na+/K+ transporting subunit alpha 2): inhibitor; mechanism of action; transporter
- ATP1A3 (ATPase Na+/K+ transporting subunit alpha 3): inhibitor; mechanism of action; transporter
- ATP1A4 (ATPase Na+/K+ transporting subunit alpha 4): inhibitor; mechanism of action; transporter
- ATP1B1 (ATPase Na+/K+ transporting subunit beta 1): inhibitor; mechanism of action; transporter
- ATP1B2 (ATPase Na+/K+ transporting subunit beta 2): inhibitor; mechanism of action; transporter
- ATP1B3 (ATPase Na+/K+ transporting subunit beta 3): inhibitor; mechanism of action; transporter
- FXYD2 (FXYD domain containing ion transport regulator 2): inhibitor; mechanism of action; transporter
